Organism: Homo sapiens
Source: Harmonizome dataset CCLE Cell Line Gene CNV Profiles
Set type: cell line
Association: gene-cell line associations by copy number variation of gene across cell lines
Measurement: copy number variation by microarray

High copy number (154):
NSFP1, ARL17A, LOC100506990, ASIC2, FAM90A10, FAM90A7, SPAG11A, PCSK6, DEFB4A, DEFB4B, GSTT2B, FNTA, HGSNAT, POMK, ADCY10, ZNF705B, KCTD9, DOCK5, CDCA2, GNRH1, ENTPD4, R3HCC1, TNFRSF10A-DT, NKX3-1, LOC100287015,
NKX2-6, C8orf58, BIN3-IT1, EGR3, SORBS3, PDLIM2, CCAR2, BIN3, ADRA1A, FZD3, TNFRSF10A, TNFRSF10B, BNIP3L, PNMA2, DPYSL2, PPP2R2A, ESCO2, POTEA, PBK, LOC100507156, LOXL2, CHMP7, MIR4288, FBXO16, DEFA10P,
NEFL, NEFM, STC1, PEBP4, INTS9, EXTL3, SFTPC, REEP4, LGI3, BMP1, DEFA4, DEFA6, RHOBTB2, EBF2, MIR4287, SCARA5, PNOC, TNFRSF10D, TNFRSF10C, LOC254896, LOC286059, ANGPT2, NUGGC, ELP3, CHRNA2,
ZNF395, ADAMDEC1, ADAM7, DOK2, LOC286114, GFRA2, HMBOX1, PIWIL2, PHYHIP, MIR320A, POLR3D, NUDT18, HR, OR4F21, MCPH1, XKR5, LOC286083, SCARA3, SLC39A14, MIR4659A, MIR4659B, DEFB1, XPO7, GS1-24F4.2, DEFA5,
DUSP4, MIR3148, SARAF, CCDC25, ERICH1, STMN4, TRIM35, NPM2, FHIP2B, MIR3622B, MIR3622A, DCTN6, FGF17, PTK2B, AGPAT5, PURG, KIF13B, SMIM18, GTF2E2, MBOAT4, LEPROTL1, LINC02209, INTS10, LPL, ATP6V1B2,
TEX15, DMTN, LZTS1, GSR, CLU, UBXN8, TDRP, PPP2CB, LZTS1-AS1, FBXO25, LOC642426, TPTE2P3, ZNF596, WRN, RBPMS-AS1, MIR596, NAT2, SLC18A1, LOC100128993, NAT1, CLN8, PPP3CC, KBTBD11, LINC00589, CSGALNACT1,
EYS, SH2D4A, RBPMS, ASAH1

Low copy number (535):
FAHD2A, LOC100506023, LOC388692, OR5E1P, LOC283299, MROH9, C8B, NOB1, NQO1, MIR1538, VPS4A, NIP7, PDF, TMED6, COG8, TERF2, DDX19B, EXOSC6, SMG1P7, MT4, MT3, MIR138-2, BBS2, MT2A, MT1DP,
MT1A, MT1M, MT1L, MT1JP, MT1E, MT1B, MT1F, MT1X, MT1IP, MT1G, MT1H, USB1, MMP15, ZNF319, SLC12A3, HERPUD1, KATNB1, CSNK2A2, CFAP20, COQ9, POLR2C, CCDC102A, DOK4, ARL2BP, ADGRG5,
PSME3IP1, ADGRG1, CIAPIN1, CCL17, CCL22, RSPRY1, CLEC18C, GOT2, SLC38A7, SETD6, NDRG4, SNORA46, SNORA50A, ENKD1, C16orf86, PARD6A, ACD, CARMIL2, GINS3, PRSS54, AARS1, FCSK, DDX19A, ST3GAL2, SNORD111,
COG4, SNORD111B, SF3B3, AMFR, OGFOD1, NUDT21, CHTF8, HAS3, THAP11, EDC4, NRN1L, NUTF2, DPEP3, SLC12A4, CTRL, PSMB10, LCAT, NFATC3, ESRP2, PSKH1, NFAT5, MIR140, CLEC18A, LOC100506083, MIR1972-1,
MIR1972-2, FBXL8, NOL3, EXOC3L1, HSF4, MATCAP1, MIR328, FBXL9P, ELMO3, E2F4, TMEM208, FHOD1, SLC9A5, CIAO2B, PLEKHG4, HSD11B2, AGRP, DYNC1LI2, CES4A, NAE1, TERB1, RIPOR1, CDH16, CA7, TPPP3,
PDP2, RRAD, KCTD19, ZDHHC1, LRRC36, UTP4, CES3, DDC-AS1, FIGNL1, NLRC5, TANGO6, RAB31, GFOD2, MIR3935, POM121L12, GNAO1-AS1, LINC01446, LOC283856, GNAO1, HPVC1, CYB5B, CPNE2, DRC7, ADGRG3, CDH5,
LINC00920, CX3CL1, BEAN1, TK2, SLC25A13, CTCF, CFAP263, CENPT, ARHGEF35, IL34, SNORA14B, TOMM20, GPRC5A, VAV2, PTDSS1, PLA2G15, DPEP2, SNTB2, TRADD, B3GNT9, PHAF1, CBFB, ATP6V0D1, RANBP10, DDC,
SLC7A6, CMTM3, CMTM2, CMTM1, CMTM4, CKLF, CKLF-CMTM1, SLC7A6OS, CES2, NUP93, SPMIP8, APOOP5, SMPD3, TSNAXIP1, CAPNS2, MIR548AD, EXT2, MTSS2, VWC2, PSMD7, KIR2DL4, LPCAT2, DDX28, NDNF, PDXDC2P-NPIPB14P,
CNGB1, CDH11, CNOT1, SDR42E1, ZNF19, ZNF23, CHST4, MARVELD3, TAT, ZNF821, ATXN1L, IST1, PHLPP2, SNORA70D, SNORD71, CDH8, HCCAT5, SLC6A2, GABARAPL2, ZFP1, ZNRF1, MLKL, LDHD, MIR4719, CHST5,
LOC100129617, GOLT1B, SPX, DYNLRB2, MON1B, RECQL, SPMIP7, FRS2, IRX6, DUS2, CES1P2, WWP2, ZFP90, CETP, FA2H, VAC14-AS1, CES5A, LOC100506172, CMTR2, HSD17B2, NME7, AP1G1, TERF2IP, KARS1, ADAT1,
TMEM170A, RFWD3, LINC00922, PLLP, LDHB, IAPP, MIR4720, KCNJ8, MAF, GAN, C2CD5, PYROXD1, TOR4A, ZPBP, TXNL4B, CES1P1, IKZF1, KIR3DL1, PRMT7, CFDP1, KLHL36, CLEC3A, SLCO1C1, CMAS, NUDT7,
CDH1, CLEC2D, COBL, ABCC9, SLCO1A2, FCGR1CP, ETNK1, CMC2, CENPN, ATMIN, MIR548W, BCO1, CTRB2, RABGAP1L, WDR59, SYCE1L, DHODH, GCSH, GLG1, MMP2, CAPZA3, PLCZ1, WFDC1, CDH3, VAC14,
CLEC1A, CLEC7A, CLEC2A, CLEC12A, CLEC2B, CLEC12B, CLEC9A, KLRF2, KLRF1, DERA, CD69, PMFBP1, CTRB1, MTHFSD, FOXC2, FLJ30679, TMEM231, KLRC4, MLYCD, KLRC3, MAGOHB, TAS2R50, PRR4, TAS2R13, PRH1,
TAS2R10, TAS2R8, TAS2R7, TAS2R9, KLRA1P, PRH2, TAS2R14, HSBP1, ADAMTS18, MIR1910, CLMB, STYK1, RERGL, MIR3974, GINS2, KLRD1, GABARAPL1, KLRK1, KLRC4-KLRK1, AKTIP, LOC643802, PLEKHA5, SLCO1B7, CRNDE, IRX5,
LOC100506393, DNAAF1, HSDL1, IRX3, CIBAR2, ZDHHC7, STRAP, KIFC3, MEAK7, CLEC1B, COTL1, SKP1P2, EPS8, PKD1P1, CES1, SLCO1B3, SMCO3, WBP11, H2AJ, H4C16, ERP27, CLECL1, CYLD, FOXL1, PKD1L3,
LOC727924, MIR5093, LOC645166, RPGRIP1L, FOXF1, LOC146513, LINC00917, KCNG4, TAS2R42, LOC400548, VAT1L, GRB10, TAS2R30, MIR5189, ZFPM1, GYS2, MAP1LC3B, ART4, C12orf60, ARHGDIB, PDE3A, NOD2, CNEP1R1, SNX20, ADCY7,
HEATR3, BRD7, SALL1, EMC8, LINC00311, LOC727710, KLRC1, C16orf46, MPHOSPH6, TAS2R20, YBX3, GUCY2C, TAS2R31, MIR3182, MBTPS1, GSE1, AEBP2, HPR, HP, PRB3, CRISPLD2, PRB4, PIK3C2G, KIAA0513, ZNF469,
CNTNAP4, LMO3, MGST1, MGP, PDE6H, RERG, CAMKMT, C16orf95, ARHGAP15, TOX3, LINC00919, PLBD1, ATF7IP, FENDRR, OSGIN1, NECAB2, OLR1, LINC01252, USP10, ZC3H18, TENT4B, BCAR1, CALB2, LINC02911, TMEM52B,
CASC16, MIR3680-1, MIR3680-2, PTPRO, LOH12CR2, MANSC1, TAS2R46, SLCO1B1, LINC01559, LOC100506314, LOC283922, ERBB2, ZCCHC14, RIMS1, JPH3, OACYLP, ANKRD30A, CA5A, RBL2, CHST6, ZNF423, MIR614, GPRC5D, COX4I1, H2BC18,
NOMO3, EMP1, DDX47, RPL13AP20, NKD1, SLC7A5, LRP6, DUSP16, CHD9, KLHDC4, TAS2R19, PSG5, MIR613, CDKN1B, FAM234B, PLCG2, GPR19, CREBL2, SLC38A8, ABCA13, TAF1C, APOLD1, IQGAP2, GSG1, FTO,
BCL2L14, POTEG, PRB1, ZDHHC11, SLC24A3, ATP2C2, HTR7P1, TUBA3E, MOXD1, PDPR, CLEC18B, NEBL, SVIL, GRIN2B, TTTY22, HEBP1, NOMO2, TSPY1, TSPY8, TTTY20, HYDIN, CDYL2, BANP, CFHR3, FAM197Y2,
FAM197Y5, PDE4DIP, BORCS5, ELK2AP, MMP16, ZFHX3, ETV6, ABCC6P1, ADAD2, FARS2

Set: GDM1
disease: monoblast; myelomonoblastic leukemia (Cell Line Ontology, CLO_0003467)
